Relations of Homo sapiens KBTBD6 in MSigDB transcription factor motif sets, through Pathway Commons

KBTBD6 has its expression controlled by E2F1; E2F4; FOXO4; RB1; TFDP1; TFDP2.